MP_VESTIBULAR_SACCULAR_MACULA_DEGENERATION
Mus musculus, MSigDB 2026.2.Mm, Mammalian Phenotype Ontology

degeneration or loss of the oval neuroepithelial sensory receptor in the anterior wall of the saccule

Exact source: MP:0004331

Members (13):
- Slc26a4 (solute carrier family 26, member 4)
- Hmx3 (H6 homeobox 3)
- Kcne1 (potassium voltage-gated channel, Isk-related subfamily, member 1)
- Myo7a (myosin VIIA)
- Ush1g (USH1 protein network component sans)
- Myo6 (myosin VI)
- Grxcr1 (glutaredoxin, cysteine rich 1)
- Kcnj10 (potassium inwardly-rectifying channel, subfamily J, member 10)
- Tmc1 (transmembrane channel-like gene family 1)
- Tmie (transmembrane inner ear)
- Espn (espin)
- Pcdh15 (protocadherin 15)
- Cdh23 (cadherin related 23 (otocadherin))
